Organism: Homo sapiens
Source: miEAA, miRTarBase mature

microRNAs (71):
- hsa-let-7a-5p
- hsa-let-7b-5p
- hsa-let-7c-5p
- hsa-let-7d-5p
- hsa-let-7e-5p
- hsa-let-7f-5p
- hsa-let-7g-5p
- hsa-let-7i-5p
- hsa-miR-1273h-5p
- hsa-miR-1276
- hsa-miR-1282
- hsa-miR-1288-3p
- hsa-miR-1321
- hsa-miR-149-3p
- hsa-miR-1827
- hsa-miR-202-3p
- hsa-miR-24-3p
- hsa-miR-30b-3p
- hsa-miR-30c-1-3p
- hsa-miR-30c-2-3p
- hsa-miR-3162-5p
- hsa-miR-3169
- hsa-miR-3689a-3p
- hsa-miR-3689b-3p
- hsa-miR-3689c
- hsa-miR-3929
- hsa-miR-4266
- hsa-miR-4284
- hsa-miR-4311
- hsa-miR-4458
- hsa-miR-4478
- hsa-miR-4500
- hsa-miR-4649-3p
- hsa-miR-4695-5p
- hsa-miR-4722-5p
- hsa-miR-4728-5p
- hsa-miR-4739
- hsa-miR-4756-5p
- hsa-miR-4768-3p
- hsa-miR-4779
- hsa-miR-485-5p
- hsa-miR-500a-5p
- hsa-miR-5690
- hsa-miR-5693
- hsa-miR-5707
- hsa-miR-583
- hsa-miR-6089
- hsa-miR-627-5p
- hsa-miR-6499-5p
- hsa-miR-665
- hsa-miR-6760-5p
- hsa-miR-6779-5p
- hsa-miR-6780a-5p
- hsa-miR-6785-5p
- hsa-miR-6788-5p
- hsa-miR-6799-5p
- hsa-miR-6808-5p
- hsa-miR-6840-3p
- hsa-miR-6883-5p
- hsa-miR-6884-5p
- hsa-miR-6893-5p
- hsa-miR-7106-5p
- hsa-miR-7154-3p
- hsa-miR-7160-5p
- hsa-miR-7162-3p
- hsa-miR-8081
- hsa-miR-887-5p
- hsa-miR-890
- hsa-miR-937-5p
- hsa-miR-940
- hsa-miR-98-5p

microRNA set: CDKAL1
